Organism: Homo sapiens
Source: miEAA, NPInter mature

microRNAs (27):
hsa-miR-4429, hsa-miR-129-2-3p, hsa-miR-323a-3p, hsa-miR-16-1-3p, hsa-miR-195-3p, hsa-miR-154-3p, hsa-miR-30d-3p, hsa-miR-6884-5p, hsa-miR-429, hsa-miR-494-3p, hsa-miR-30e-3p, hsa-miR-30b-3p, hsa-miR-320c, hsa-miR-129-5p, hsa-miR-200c-3p, hsa-miR-409-5p, hsa-miR-340-5p, hsa-miR-379-3p, hsa-miR-487a-3p, hsa-miR-138-2-3p, hsa-miR-504-5p, hsa-miR-320b, hsa-miR-506-3p, hsa-miR-320d, hsa-miR-149-3p,
hsa-miR-532-3p, hsa-miR-217-5p

microRNA set: FAM208B
